transcription repressor complex
Danio rerio, Gene Ontology annotations

A protein complex that possesses activity that prevents or downregulates transcription.

Identifier: GO:0017053
Synonyms: transcription factor inhibitor complex; transcriptional repressor complex
Parent terms: is a transcription regulator complex
Child terms with annotated genes: RNA polymerase II transcription repressor complex (2)
Aspect: cellular component
Evidence codes: IBA biological aspect of ancestor; IEA electronic annotation; ISS sequence or structural similarity

Genes annotated directly (5):
- ccnd1 (cyclin D1): part of, ISS
- insm1a (INSM transcriptional repressor 1a): part of, ISS; IBA
- hdac3 (histone deacetylase 3): part of, ISS
- lin9 (lin-9 DREAM MuvB core complex component): part of, IEA
- insm1b (INSM transcriptional repressor 1b): part of, ISS; IBA

Genes annotated directly: part of, IBA (6):
- depdc1 (DEP domain containing 1)
- insm2 (INSM transcriptional repressor 2)
- mdm4 (MDM4 regulator of p53)
- prdm10 (PR domain containing 10)
- tbl1xr1a (TBL1X/Y related 1a)
- tbl1xr1b (TBL1X/Y related 1b)

Further genes annotated to more specific terms (2):
- drap1 (DR1 associated protein 1)
- lin52 (lin-52 DREAM MuvB core complex component)
